Organism: Aspergillus nidulans FGSC A4
Source: Gene Ontology annotations
Aspect: biological process
Evidence codes: IEA electronic annotation

Genes annotated directly (2):
- ANIA_03653 (bifunctional ATP-dependent DNA helicase/ssDNA endodeoxyribonuclease DNA2): involved in, IEA
- ANIA_05617 (ssDNA-dependent ATPase MGS1): involved in, IEA

Further genes annotated to more specific terms (2):
- ANIA_06069 (DNA ligase (ATP) CDC9)
- ANIA_10635 (chromatin-binding protein CTF4)

GO term: DNA replication, Okazaki fragment processing
The DNA metabolic process, occurring during lagging strand synthesis, by which RNA primers are removed from Okazaki fragments, the resulting gaps filled by DNA polymerization, and the ends ligated to form a continuous strand.
Identifier: GO:0033567
Parent terms: is a DNA metabolic process; part of lagging strand elongation
Child terms with annotated genes: Okazaki fragment processing involved in mitotic DNA replication (2)
